Organism: Danio rerio
Source: Alliance of Genome Resources curated wild-type expression
Aspect: zebrafish anatomy

Genes expressed here (1):
- vcana (versican a): (Larval:Protruding-mouth, RNA in situ) PMID:24067352

Further genes annotated to more specific terms (4):
vcanb atp1a1a.4 scn1bb slc12a2

Structure: pillar of the semicircular canal
Portion of tissue around which the semicircular canals flow.
Identifier: ZFA:0001717
Parent terms: is a anatomical entity; is a portion of tissue; part of semicircular canal
Child terms with annotated genes: pillar of the anterior semicircular canal (2); pillar of the lateral semicircular canal (4); pillar of the posterior semicircular canal (2)
